# Vitamin D Deficiency

Organism: Homo sapiens
Source: Rat Genome Database disease ontology annotations
Evidence codes: EXP inferred from experiment; IAGP association of genotype and phenotype; IEP expression pattern; ISO sequence orthology

A nutritional condition produced by a deficiency of VITAMIN D in the diet, insufficient production of vitamin D in the skin, inadequate absorption of vitamin D from the diet, or abnormal conversion of vitamin D to its bioactive metabolites. It is manifested clinically as RICKETS in children and OSTEOMALACIA in adults. (From Cecil Textbook of Medicine, 19th ed, p1406)

Genes annotated directly (20):
- INSIG2 (insulin induced gene 2): ISO PMID:26694996
- NADSYN1 (NAD synthetase 1): susceptibility, IAGP PMID:22785457
- SULT2A1 (sulfotransferase family 2A member 1): ISO PMID:26694996
- CYP24A1 (cytochrome P450 family 24 subfamily A member 1): IEP PMID:25448751; ISO PMID:26694996
- GC (GC vitamin D binding protein): IAGP PMID:31814925; IEP PMID:23076388; IEP PMID:25448751 | susceptibility, IAGP PMID:39599636
- SLFN14 (schlafen family member 14): IAGP from ClinVar PMID:25741868
- VDR (vitamin D receptor): EXP from CTD PMID:9525346; IEP PMID:25448751 | susceptibility, IAGP PMID:30683615
- CYP2R1 (cytochrome P450 family 2 subfamily R member 1): IAGP PMID:29804528; IAGP PMID:31814925; IAGP PMID:34906413; 1 more
- RETN (resistin): ISO PMID:21994008
- HMGCR (3-hydroxy-3-methylglutaryl-CoA reductase): ISO PMID:26694996
- LDLR (low density lipoprotein receptor): ISO PMID:26694996
- NR4A2 (nuclear receptor subfamily 4 group A member 2): ISO PMID:28365874
- DSTYK (dual serine/threonine and tyrosine protein kinase): IAGP from ClinVar PMID:27657687
- LRP2 (LDL receptor related protein 2): EXP from CTD PMID:10052453
- BGLAP (bone gamma-carboxyglutamate protein): ISO PMID:3105848
- CYP27B1 (cytochrome P450 family 27 subfamily B member 1): IEP PMID:25448751 | susceptibility, IAGP PMID:18476984
- APOL1 (apolipoprotein L1): IAGP from ClinVar PMID:20647424
- VCAM1 (vascular cell adhesion molecule 1): IEP PMID:22677566
- DHCR7 (7-dehydrocholesterol reductase): IAGP PMID:31814925
- SREBF2 (sterol regulatory element binding transcription factor 2): ISO PMID:26694996

Further genes annotated to more specific terms (26):
- FBN1 (fibrillin 1)
- SLC34A1 (solute carrier family 34 member 1)
- FAM20C (FAM20C golgi associated secretory pathway kinase)
- ERCC6 (ERCC excision repair 6, chromatin remodeling factor)
- PHEX (phosphate regulating endopeptidase X-linked)
- CTNS (cystinosin, lysosomal cystine transporter)
- ALPL (alkaline phosphatase, biomineralization associated)
- SRD5A3 (steroid 5 alpha-reductase 3)
- ABCB11 (ATP binding cassette subfamily B member 11)
- DMP1 (dentin matrix acidic phosphoprotein 1)
- FGF23 (fibroblast growth factor 23)
- ARX (aristaless related homeobox)
- CASR (calcium sensing receptor)
- PTH1R (parathyroid hormone 1 receptor)
- OCRL (OCRL inositol polyphosphate-5-phosphatase)
- ENPP1 (ectonucleotide pyrophosphatase/phosphodiesterase 1)
- PTH (parathyroid hormone)
- MEPE (matrix extracellular phosphoglycoprotein)
- SLC34A3 (solute carrier family 34 member 3)
- CLCN5 (Cl-/H+ antiporter 5)
- GATM (glycine amidinotransferase)
- CCN6 (cellular communication network factor 6)
- WDR72 (WD repeat domain 72)
- CYP3A4 (cytochrome P450 family 3 subfamily A member 4)
- FAH (fumarylacetoacetate hydrolase)
- ATP6V0A4 (ATPase H+ transporting V0 subunit a4)

Identifier: DOID:9006359
Synonyms: Vitamin D Deficiencies
Parent terms: is a Avitaminosis
Child terms with annotated genes: rickets (30)
